Organism: Homo sapiens
Source: ChEA3 tissue library, adipose
Content: genes co-expressed with the factor in samples of this tissue

Co-expressed genes (300):
ERVW-1, FBXO15, ADAM32, CCDC30, KMT2C, SHPRH, RP11-536C10.3, MPV17L, TPH2, CFAP69, TIGD1, POTEC, LPP, CCDC169, FCRL5, CHP2, SZT2, B4GALNT2, SMAD2, UTRN, AKR1B15, BAZ2B, SMG1, EPPIN, ACSM2A,
SLFN12L, INO80C, RP11-386I23.1, RP11-124L9.2, ZBTB37, AGO3, CAPS2, FGF13, RP11-9J18.1, ZNF429, SYNE2, ZNF264, TCAF2, TTC34, EFHC1, ZNF814, GADL1, MDM4, XRCC2, MYLK3, MTRFR, DDHD1, LHFPL5, BLTP1, DMD,
CHD9, RP11-484L7.2, GALR1, RP11-15J10.8, RDH16, NOPCHAP1, ASH1L, CTD-2554C21.2, IGFL4, MYCBP2, CCSER1, ATF7IP, RP11-646I6.3, SERPINA10, HERC1, ZNF670-ZNF695, SPATA6L, ALMS1, ARID1B, HECTD4, ADGB, RP11-454F8.2, NRDE2, CSMD3, CRYBG3,
ZNF493, RP11-749H20.3, HELZ, KCNV1, AC008072.1, FBXL2, C4BPB, CFLAR, CCDC122, VPS13D, ANKRD36B, CYP46A1, ASB4, INTU, AKAP9, CYB5R4, UGT1A1, VPS13B, MAK, PLEKHA5, ZSCAN30, CTCFL, GLB1L3, NPIPB4, ALG11,
SLC22A25, KMT2A, VPS13C, POTEI, RP11-203I2.2, BCAS3, DDX3P1, NOTCH2NLA, PRDM7, USF3, TRAPPC3L, REL, ABCA6, EYS, KANSL1, RP1-76C18.1, MBD5, OPRM1, SYNE3, NFIA, ZNF292, TEX9, NFX1, BRD10, KYNU,
SMG1P3, HTRA4, CPLANE1, PTPRS, IQCF3, SPATA31G1, CCDC171, ZNF91, PCM1, CLN5, ZNF280D, CCDC144A, TUT4, NFAT5, LYST, FMO5, RBM28, PHF3, TSPAN19, EFCAB6, CFL1P1, BEST3, MYORG, EFCAB5, KIF1B,
SPDYE16, AP000769.1, CEACAM8, MKRN5P, GOLGB1, DIP2C-AS1, NF1, PCDHB13, ZNF208, ATP10B, ANO2, PDE6A, BDP1, UBN2, ZNF347, ANKRD20A19P, INO80D, RP11-188C12.2, CYB5R5, PGBD2, UNC80, SPINK9, RABGAP1L, ZNF667, KIAA0825,
ALPK1, KALRN, ACSM2B, PATE4, ZNF407, RP11-455G16.1, MACF1, ZNF782, RNF213, CCDC125, SCART1, PHC3, LDHAL6CP, DGKH, RREB1, WDPCP, TECRL, ATAD2B, WNK1, PEAK1, NFIB, KIAA2012, TEX35, MAGI2, CCDC144BP,
HTN1, USP34, C12orf60, ZNF562, HSD17B2, PCDH9, FRYL, PDZD9, TULP4, RP11-453N18.1, RALGAPA2, WTIP, ZEB2, ZNF611, ESR2, CLASP2, GCSAML, LINC02898, BOD1L1, SFXN2, CFAP251, SCAPER, NIPBL, ODF2L, CARINH,
DNHD1, SSBP2, ZNF587, GAB1, SRD5A1, WDFY3, AHNAK, RPAP2, RP11-274B21.1, SHISA9, AL354822.1, NPAP1, ZNF141, SPEF2, ZNF236, ACSBG1, SPTLC3, POU5F2, FBXL20, KANSL1L, CYP3A5, SMG1P5, ZNF708, TSEN2, DPY19L2P2,
RBMS3, ZNF480, MCM9, EP300, SOX5, PSG3, CHD6, WHAMMP3, CCDC90B, RELL1, BPTF, ASB3, STK3, HIPK2, XRN1, LOC100421166, KDM5A, DRC8, ABI2, MAML2, KMT2E, EP400P1, ZNF675, SHOC1, TMEM236,
ABCC9, TET2, ANKRD36, FYB2, KLRD1, AAK1, RBM17P2, BX004987.1, CREBBP, SPTBN1, PCBD2, SULT1C5P, CDC42BPA, PRDM5, RLIMP1, POLR2J3, RIF1, ZNF470, RP11-10O17.1, BRWD1, NBPF9, SMG1P1, CSPG4P12, ZNF442, SFT2D2

Transcription factor: ZNF471 (zinc finger protein 471)
